mitogen-activated protein kinase kinase binding
Danio rerio, Gene Ontology annotations

Binding to a mitogen-activated protein kinase kinase, a protein that can phosphorylate a MAP kinase.

Identifier: GO:0031434
Synonyms: MAPKK binding
Parent terms: is a protein kinase binding
Aspect: molecular function
Evidence codes: IBA biological aspect of ancestor

Genes annotated directly (1):
- trib1 (tribbles pseudokinase 1): enables, IBA
